Gene list: PMC7021759-41467 2020 14682 MOESM8 ESM.xlsx-Upregulated Genes-Table S5 Upregulated Genes In MYCN Amplified Neuroblastoma Relative To Non-Amplified MYCN
Species: Homo sapiens
Database: Enrichr library Rummagene transcription factors
Study: PMC7021759
Set type: gene sets mined from supplementary tables of open-access papers
Resource: https://rummagene.com/

Genes (125):
ADAMTS10 ALDH18A1 ARAP3 ARHGAP42 ARHGDIG ARHGEF4 ARSG BAZ1A BEND4 BMX CABLES1 CAMKV CCNB1IP1 CD248 CFAP68 CHEK1 CHODL CHRM2 CNNM1 CNTN4 CPLX1 CPNE7 CRYGD CUX2 DCAF4
DCAF4L1 DCAF4L2 DDX1 DDX25 DGAT2 DGKB DHRSX DIRAS1 DLL3 DNAJC12 DYRK2 EDA2R EPHA6 ERBB4 ESRRG FABP6 FAM216A FCHSD2 FGFR2 FKBP7 FRMD4B GALNT13 GALNT14 GALNT17 GARNL3
GPR27 GREB1L GRIP2 GUCY1A1 GUCY1B1 HBQ1 HNRNPA1 HNRNPA1L2 HNRNPA1L3 HYLS1 ISLR2 IVNS1ABP JAM2 KCNN1 KCNT2 KLRG2 LGR5 LY6E MBLAC2 MRPL42 MRPS30 MTHFD2 MXI1 MYCN NARS2
NETO2 NME1 NOX4 OLFM2 OLFM3 ORC3 PAK1 PALD1 PAX5 PCOLCE2 PDGFRA PLD6 PPA1 PPEF1 PRDM8 PTPRO PYGO1 RANBP17 RGS20 RORB SERPINF1 SETMAR SGCZ SH3GL3 SINHCAF
SLC16A1 SLC29A3 SLC35F2 SLC38A1 SLC39A10 SLC6A15 SLCO5A1 SMIM8 SRPK1 SV2C TAF4B TAFA5 TEX15 THEM6 THNSL1 TMA16 TMEM196 TMEM218 TMEM229A TRAP1 TXNDC16 UCHL3 USP3 ZNF280C ZNF536
